mitotic cell cycle phase transition
Gallus gallus, Gene Ontology annotations

The cell cycle process by which a cell commits to entering the next mitotic cell cycle phase.

Identifier: GO:0044772
Parent terms: is a cell cycle phase transition; is a mitotic cell cycle process
Child terms with annotated genes: G1/S transition of mitotic cell cycle (34); G2/M transition of mitotic cell cycle (25); metaphase/anaphase transition of mitotic cell cycle (4); exit from mitosis (6)
Aspect: biological process
Evidence codes: IBA biological aspect of ancestor; IEA electronic annotation

Genes annotated directly (5):
- CCNA2 (cyclin A2): involved in, IEA
- CCNB1 (cyclin B1): involved in, IEA
- CCNB3 (cyclin B3): involved in, IEA
- CKS1B (CDC28 protein kinase regulatory subunit 1B): involved in, IBA
- CKS2 (CDC28 protein kinase regulatory subunit 2): involved in, IBA

Further genes annotated to more specific terms (64):
A0A8V0Z9W4, ABCB1LA, ACVR1B, ANAPC1, ANAPC2, ARPP19, ATVR1, BRSK1, CCNA1, CCND1, CCND2, CCND3, CCNE1, CCNF, CCNG1, CCNI, CCNI2, CCNJ, CCNJL, CCNO, CDC25A, CDC27, CDK1, CDK10, CDK14,
CDK2, CDK3, CDK6, CDKN1B, CHMP2A, CHMP4B, CHMP7, CTDP1, E2F3, ENSA, FBXL15, FBXO43, FOXM1, GPR132, HINFP, KDM8, KHDRBS1, LATS1, LATS2, MASTL, MYC, NEK2, PLCB1, PLK1, PLK2,
PLK3, POLE, PPP2R2D, RCC1, RPS6KB1, SKP2, SPAST, TACC3, TAF2, TPD52L1, TRIM71, USH1C, USP22, USP37
